Organism: Homo sapiens
Source: miEAA, miRPathDB GO Biological process mature

microRNAs (13):
hsa-miR-101-3p, hsa-miR-138-5p, hsa-miR-146a-5p, hsa-miR-185-5p, hsa-miR-196b-5p, hsa-miR-29a-3p, hsa-miR-3659, hsa-miR-449a, hsa-miR-490-5p, hsa-miR-708-5p, hsa-miR-9-5p, hsa-miR-95-3p, hsa-miR-96-5p

microRNA set: response to corticosterone
